Gene list: COLO-205
Species: Homo sapiens
Database: Harmonizome dataset GDSC Cell Line Gene Expression Profiles
Set type: cell line
Association: gene-cell line associations by differential expression of gene across cell lines
Measurement: gene expression by microarray

High expression (204):
UBR2, BAAT, LRCH1, CHST11, IFT88, TM9SF2, HBS1L, TBCC, WFS1, SUCLA2, PEX7, TRAF5, MICU2, HSPA12A, B3GALT5, DNAJC3, BICRAL, FEM1C, MRPS10, DNAJC15, SEC23B, TST, SLC5A1, SPATA2, AKAP11,
ARFIP1, ATP11A, BAIAP2L2, ALG5, SERPINA4, WBP4, PIWIL1, TRERF1, SNTB1, UGGT1, MTRF1, MKKS, ANKRD10, IL20RA, FUT6, CLN5, TBPL1, SORBS1, TMPRSS2, FNDC3A, ANKEF1, MICOS10P1, OTUB2, PLA2G2A, ASB4,
CDHR2, PARP4, TSC22D1, CCR6, ABO, MANSC1, ITPKA, SAP18, SLC33A1, AP3B1, NFYA, RNF6, ERCC5, CILK1, PCMTD2, UCHL3, UTP14C, GALK2, PPP1R2, MRPS31, AHI1, HDAC4, TMEM62, COLGALT2, ACTR5,
CARMIL1, NCBP1, MAP7, AATF, RAB6A, PDK3, FASTKD5, MUC13, BCLAF1, H3C6, WDR5B, AACS, GK3, PRSS2, TMED7, UGT2B4, AKR1C4, G6PC1, MFAP1, ACSL5, MED4, PRSS3P2, EFNB2, ABHD2, TRIM13,
NCOR1, LRRC36, PFKFB2, SFT2D2, ACTL7B, SRD5A1, GPALPP1, SPG11, STT3A, PRSS1, TMEM9B, GMDS, SLC30A5, CLCN3, CASP8, RCBTB1, CXCR3, ARF1P1, TMCO1, ALDH8A1, POLR1D, USPL1, INTS6, WSB2, TMEM14A,
HKDC1, TUBAL3, CRYL1, BYSL, CBR4, TSPAN32, UGT8, SPRR1A, NET1, EFHC1, GCC2, UFC1, ERP44, LAMTOR3, KLHL12, SERPIND1, PROX1, CKLF, MAP2K6, TRIP4, MARCO, SIX5, N4BP2L2, MGAT5, STK38L,
MIPEP, APOBEC1, KDM4C, XPO4, GLO1, ITGA6, SGK2, SERINC5, PPARGC1A, CYP2B6, MRPS14, ACSL1, EPB41L4B, NDUFAF1, PHF11, HMGCS2, CAPN5, MPST, CYB5B, EML4, SLC22A3, PPBPP2, SPRR3, UFM1, PADI1,
VPS37A, ACF, MBNL2, AMACR, CNOT6, CYP39A1, EEIG1, ZMYND8, FAM149B1, CCDC47, MYH4, OSBP, CRNKL1, GUCA1B, SLC44A4, LONRF3, SPRR2B, GPX2, NTSR1, PTBP3, TEX12, ERMP1, FMO5, MRPS30, ARHGAP12,
SERINC3, BMP4, RORC, ZNF750

Low expression (288):
DCLRE1B, SSBP2, SSX2IP, ZNF512B, MAPK12, FBXL2, CYP2A6, REEP1, SPOCK2, C1QL1, LIN7B, ZC3H3, ARHGEF17, SLC12A5, OMD, GPR135, RIN1, ACSBG1, KAT2A, ULK2, HLA-DOA, SNTA1, NID1, ADORA1, FGF23,
TBC1D9, CDH8, OR2H2, UST, EPB41L3, CNTNAP1, SOAT1, MARK4, RGS10, HMGN3, TSPAN4, KLHL41, GSDME, PPP2R5B, CD209, BGLAP, CDCA4, RFPL3, ZNF408, WIPF1, LRP2, KLRF1, ORC1, LPAR3, TCF3,
TUBA1A, ATP2B4, MAP3K6, SRPX, MB, LOC647070, NUP93, HLTF, EXOSC7, SRM, LY9, IFNA16, PPIH, CPM, NDST1, FKBP1B, AKT1, ACD, ZNF428, PLCB4, CHAF1A, VGLL3, MYH7B, COL5A2, CPSF4,
BARD1, PYCR3, GREB1, SPART, A4GALT, GPR85, UBXN6, TGM2, TNPO2, CCKAR, CLCC1, TBP, PDLIM2, KLK7, MXRA8, PIDD1, RRAGD, KHK, SNAPC1, GATA4, NPDC1, CDKL5, C3AR1, SPANXC, RGS2,
NSG1, ROCK1, PRCP, TYMS, MAB21L1, HSP90AB1, SOX2, MYOC, PTGDR2, HRK, ATP2C1, BAD, MTA1, PTOV1, TGFB2, CCDC71, ANKRD13C-DT, NTAN1, PTGER4, PDZRN3, SEMA3B, SOCS2, VEGFC, WIPI2, LRTOMT,
HRH3, MYH10, CD52, MAP3K4, MSR1, CREB5, CSRP2, OGFRL1, FEZ2, PCDHGA10, EIF3FP2, ANTXR1, MRPL2, PKIG, PPP2R3B, ZNF528, ZIM2, HK3, FAM13A, SH3GL1, SUV39H1, SYTL2, RAD54L, SHOX2, RPL36,
TBX10, APOBEC3A, FLI1, TRPM8, POLD2, CYP2U1, MIF, RDX, GPR3, ANKRD6, PWP2, SIVA1, MYCNOS, TMF1, FBXO11, ZNF83, SEMA4C, LHFPL6, IQSEC2, EFR3B, SLC19A1, PKMYT1, MTUS2, JAKMIP2, GPR65,
RASSF1, ABHD17A, HMG20B, RNF8, ZNF440, HCFC1R1, H4C6, TATDN2, RPS10, ADAMTS5, ULK4, MEP1B, PRR11, HDAC2, NECTIN3, CD40, SLC25A37, ADGRL2, MYO15A, DMC1, MAP3K11, SCGB2A2, GDF5, TRPC5, LRRN3,
CILP, ARFGAP1, NFKBIA, RIMS1, NR3C1, TRIM22, MAP2K7, SOX12, MAP4, CHST12, PCDH17, MUS81, SEMG1, PRKACB, WDHD1, EFNB3, CIC, NUP43, TRO, CCNF, TCOF1, DPYD, DYSF, DAPK2, LMNB2,
HHLA1, CA1, THOC1, USP36, HTRA2, FLNA, HTR2A, RTL8C, CDC14A, MBD3, ADGRA2, CD81, BRF1, CD1C, FXR2, CCL5, PELP1, TUBB6, ELOA2, SCRG1, RIPOR1, RNF216, APC2, EDA2R, ALLC,
PFN2, ANKRD2, LRRC40, DAXX, NR4A1, WDR3, B3GAT1, VGLL1, TAB2, RLN2, FRMPD1, KAT2B, SMAD4, KANK3, DCAF1, MTMR7, CRABP2, IL12B, AGK, HSP90AA1, TMEM131L, B3GALNT1, POLR1E, RAB32, ENTPD1,
HPCAL4, GADD45GIP1, PABPC4, BICD2, MYBL1, MRAS, SF3A2, MSH6, POLR2E, AKT3, DCC, MAP4K1, CBR3
